Transcription factor: MCD1 (kleisin alpha)
Organism: Saccharomyces cerevisiae
Source: TFLink, small- and large-scale evidence

Targets (252):
LOC1, UBP9, OSH6, GIM4, TY2A-DR1, PET309, BUR6, LSP1, TY1A-PL, APQ13, NAS2, VPS53, MSH4, COS4, SPC72, DOG2, STF2, CFD1, QCR10, GTO3, SPB4, HUR1, DID4, VIK1, ATO2,
PRS3, UBC8, PET54, RHB1, MOH1, PHO23, SWD1, PMU1, GLC3, MDV1, SMM1, ORC3, ERP2, RRP6, SWI6, JEN1, OTU2, HIT1, EFM5, ECM8, TAF4, SGN1, BET1, FLO9, TY1B-GR2,
NUP60, MTW1, ECM15, URM1, TY2A-F, MIC19, SEC4, TY1A-ML1, TY4A-H, MXR1, TY1A-LR4, TY2A-C, SNF8, MSP1, OST1, ERV14, TEN1, COX16, YAP3, SPO1, PLB2, IST3, UTR4, TY1B-DR4, RPT2,
CDC50, EDS1, RRT15, TRX1, CYC7, HTB2, SCS22, TY1A-NL1, ERP1, TY4A-J, PAU24, FLO1, RFA1, HEL1, TY2B-F, EGH1, PET8, ADH7, PFA4, RAD57, PAU7, FAR1, AVT1, VPH2, SRX1,
EMC6, TAF3, TY4B-H, FLO8, TOS2, TIR3, CIT3, LEU5, FDH2, YAP1802, NHP10, PEX31, DIA4, NNK1, RCR2, MBR1, OSH7, PNS1, CYR1, TY1A-A, COS8, DOT5, CDH1, SRT1, RTT109,
ILM1, GAS2, KRE6, TY1B-PL, LPP1, TY2B-C, PTC1, ECM9, TY1A-GR2, RET3, ASI1, FUR4, SYS1, PAU15, YEA4, BUD31, MRP17, CWC24, DUR1, ECM23, ECM10, YRF1-6, COQ10, TRM12, MDM12,
MRPS35, RPN11, ABF2, HED1, DSF1, ERG26, ATP1, OXP1, ADY2, ALD2, MET14, MLH2, HAT1, PAU4, HIS2, PAC2, DCV1, DCP1, MET17, UTP23, DMC1, PGM1, BNA3, LOT6, MCD1,
HOT13, UTP20, IME2, DNM1, TY1A-OR, IDP3, IRC22, URA3, ALG6, RPN14, GIS4, WBP1, SPO11, LEU2, PFS1, SAD1, PAU2, BOL1, NAT2, TFC3, YSP3, DUS4, PTP3, CLU1, ASG7,
ATG10, SGT2, TY2B-DR1, HKR1, BOL3, NBL1, ATG3, INP2, BOI1, FOX2, COG7, CIT1, THI80, SRL4, TY1A-DR4, YPT7, PAN1, RLP24, LRO1, NDT80, MPP10, TY1B-ML1, EMI1, APS3, AQY1,
KEG1, SEN34, BAG7, SBA1, MMS21, MRPL39, SUL2, CTK2, TY1B-OR, PBI2, TY1B-NL1, YKE2, UIP5, YIA6, INP51, OXR1, TY1B-PR3, MHO1, MRP10, CUL3, AIM36, TY1A-PR3, HEF3, ICL2, PRM8,
RRT1, VTC2
